chromosome, centromeric region
Xenopus laevis, Gene Ontology annotations

The region of a chromosome that includes the centromeric DNA and associated proteins. In monocentric chromosomes, this region corresponds to a single area of the chromosome, whereas in holocentric chromosomes, it is evenly distributed along the chromosome.

Identifier: GO:0000775
Synonyms: centromere complex; chromosome, centric region
Parent terms: is a chromosomal region
Child terms with annotated genes: condensed chromosome, centromeric region (44); pericentric heterochromatin (5)
Aspect: cellular component
Evidence codes: IDA direct assay; IEA electronic annotation; ISS sequence or structural similarity

Genes annotated directly (5):
- aurkb.S (aurora kinase B S homeolog): located in, ISS; IEA
- cdca8.L (cell division cycle associated 8 L homeolog): located in, IDA PMID:15260989; IEA
- incenp.L (inner centromere protein L homeolog): located in, ISS; IEA
- cdca9.S (cell division cycle associated 9 S homeolog): located in, IDA PMID:15260989; IEA
- aurkb.L (aurora kinase B L homeolog): located in, IDA PMID:10996078

Genes annotated directly: located in, IEA (56):
birc5.L, birc5.S, birc5l.L, birc5l.S, cdca8.S, cenpa.L, cenpf.L, cenpk.L, cenpl.S, cenpm.L, cenpn.L, cenpn.S, cenpo.L, cenpp.L, cenps.L, cenpu.L, daxx.L, fmr1.L, fmr1.S, incenp.S, kat7.L, kif2c.S, lrwd1.L, mis12.L, mis12.S,
mis18a.L, mis18a.S, ncapd3.L, ngdn.L, oip5.L, ppp2ca.S, ppp2cal.S, ppp2cb.S, rad21.L, rcc2.L, sgo1.L, sgo2.L, sgo2.S, smc3.L, smc3.S, spc25.L, stag1.L, stag1.S, stag2.L, stag2.S, suv39h1.L, suv39h1.S, suv39h2.L, suv39h2.S, sycp2l.S,
uvrag.L, uvrag.S, wapl.L, wapl.S, zw10.L, zw10.S

Further genes annotated to more specific terms (36):
mad1l1.L, cenpc.L, anapc16.L, bub3.S, seh1l.L, plk1.S, cenpt.L, pmf1.L, ndc80.S, rangap1.S, spc24.L, bub1b.L, ndc80.L, nuf2.S, ska2.S, ska2.L, dsn1.L, znf207.S, hells.L, cenpe.L, bub1.L, seh1l.S, nsl1.L, meaf6.S, cep57l1.L,
knstrn.L, spdl1.L, apc.L, zwilch.S, dctn1.L, spdl1.S, nuf2.L, cenph.L, bub3.L, meaf6.L, ska3.L
